Organism: Homo sapiens
Source: miEAA, miRTarBase mature

microRNAs (6):
hsa-miR-1228-5p, hsa-miR-146a-5p, hsa-miR-320a-3p, hsa-miR-451a, hsa-miR-744-5p, hsa-miR-769-5p

microRNA set: MIF
